Organism: Xenopus laevis
Source: Gene Ontology annotations
Aspect: molecular function
Evidence codes: IEA electronic annotation

Genes annotated directly (1):
- mpg.L (N-methylpurine DNA glycosylase L homeolog): enables, IEA

GO term: alkylbase DNA N-glycosylase activity
Catalysis of the reaction: DNA with alkylated base + H2O = DNA with abasic site + alkylated base. This reaction is the hydrolysis of DNA by cleavage of the N-C1' glycosidic bond between the target damaged DNA base and the deoxyribose sugar to remove an alkylated base, leaving an apyrimidinic or apurinic site.
Identifier: GO:0003905
Synonyms: alkylbase DNA glycosidase activity; DNA-3-methyladenine glycosidase II activity
Parent terms: is a DNA N-glycosylase activity
